Organism: Mus musculus
Source: MSigDB 2026.2.Mm, Mammalian Phenotype Ontology

Members (33):
Apc, Arc, Bmpr1a, Bmpr2, Brca1, Cyc1, Fgfr1, Foxa2, Foxh1, Gclc, Gdf3, Hira, Hsd17b12, Hsp90b1, Htt, Ldb1, Lhx1, Max, Nodal, Otx2, Palb2, Plpp3, Pou2f1, Rac1, Smad2,
Smad4, Strip1, Tfap2c, Tln1, Trim33, Tsg101, Yap1, Zic3

Set: MP_ABNORMAL_EMBRYONIC_EXTRAEMBRYONIC_BOUNDARY_MORPHOLOGY
any structural anomaly in the delineating tissue and the segregation between the embryo proper and extraembryonic tissues
Exact source: MP:0003890
